CA5
Caenorhabditis elegans, Alliance of Genome Resources curated wild-type expression

Male specific neuron, innervates dorsal muscles

Identifier: WBbt:0003805
Parent terms: is a CA neuron

Genes expressed here (3):
- ida-1 (Receptor-type tyrosine-protein phosphatase-like ida-1): (Nematoda Life Stage, in situ reporter) PMID:11086294
- unc-17 (Vesicular acetylcholine transporter unc-17): (Nematoda Life Stage, in situ reporter) PMID:26705699
- cho-1 (High-affinity choline transporter 1): (Nematoda Life Stage, in situ reporter) PMID:26705699
